# AKAP9

Organism: Homo sapiens
Source: Enrichr library BioPlex 2017
Set type: proteins that physically interact with the named protein or belong to its complex
Resource: http://bioplex.hms.harvard.edu/

Genes (13):
PRKACB, ROPN1L, CEP170, SSX2, MAPRE1, BIRC6, PRKACG, C1orf87, DNAJC10, CSNK1D, PDE4DIP, TPM2, PRKAR2B
